# regulation of Rho protein signal transduction (GO:0035023)

Organism: Rattus norvegicus
Source: miEAA, GO Annotations indirect mature

microRNAs (1):
- rno-miR-107-3p
